Organism: Danio rerio
Source: FishEnrichr library Phenotype GeneRIF Predicted zscore
Set type: genes predicted for the term from their co-expression with genes already linked to it

Genes (59):
adora2aa aicda avpr1ab ccl25b crispld2 cxcl11.8 cyp19a1a cyp21a2 dnaaf11 egfra egr1 emx3 fgf1a fgf23 fgf5 fosab fosl2 gadd45ba galr2b gdnfa ghsra hcrt hsp70.3 hsp90aa1.2 ifitm1
ifng1 ifng1r irf7 jdp2b kcnip3b lpar1 mstna mtf1 mul2 neurog3 nphs1 nr5a1a osr2 p2rx3a pcdh15a pmaip1 ponzr1 pth1b pth4 rxfp1 scube1 sdc4 sim1a smad9 stat5a
tafazzin tcf21 tfpi2 tlr1 tnfa tnni1a vegfaa wasb wt1a

Gene list: leukocyte chemotaxis
